Organism: Homo sapiens
Source: Harmonizome dataset DisGeNET Gene-Phenotype Associations
Set type: phenotype
Association: gene-phenotype associations curated from genetic association studies
Measurement: genetic association by data aggregation from genome-wide association and other genetic association studies

Genes (25):
- NR1I2 (nuclear receptor subfamily 1 group I member 2)
- ZNF415 (zinc finger protein 415)
- VEGFA (vascular endothelial growth factor A)
- NXF1 (nuclear RNA export factor 1)
- FLVCR1 (FLVCR choline and heme transporter 1)
- CXCL8 (C-X-C motif chemokine ligand 8)
- USO1 (USO1 vesicle transport factor)
- MSC (musculin)
- PRKRA (protein activator of interferon induced protein kinase EIF2AK2)
- POMC (proopiomelanocortin)
- ACP5 (acid phosphatase 5, tartrate resistant)
- CTSL (cathepsin L)
- CRP (C-reactive protein)
- POR (cytochrome p450 oxidoreductase)
- FLNB (filamin B)
- CORO7 (coronin 7)
- RBBP6 (RB binding protein 6, ubiquitin ligase)
- NLN (neurolysin)
- HGF (hepatocyte growth factor)
- TCF21 (transcription factor 21)
- SEC14L2 (SEC14 like lipid binding 2)
- SOD1 (superoxide dismutase 1)
- IL6 (interleukin 6)
- CD6 (CD6 molecule)
- JTB (jumping translocation breakpoint)

Gene list: Rest Pain
Link: https://www.disgenet.org/browser/0/1/0/C0234253
